# ZNF197 (zinc finger protein 197)

Organism: Homo sapiens
Source: ChEA3 tissue library, upper GI
Content: genes co-expressed with the factor in samples of this tissue

Co-expressed genes (300):
SUN3, ZDHHC11, KCNK12, HSPD1P11, TXNP3, RP4-633I8.3, RPL21P104, RP11-190G13.4, RPS27AP3, RP4-700A9.1, CXorf58, RP11-471L13.3, TRIM63, AP000619.5, RP11-295P9.2, RPS12P23, PRR13P2, SETP20, C2CD4A, TCAP, YES1P1, RP11-374M1.9, TMEM223, RPL37AP8, RBP4,
AC073264.10, GJC2, RP11-115L11.1, FKBP1B, TEX29, HNRNPA1P21, UGT3A1, DCP1B, RP11-745A24.2, RP11-667M19.1, SCN5A, RP4-612C19.1, AC104308.2, PIAS1, RP11-277B15.1, HMGN1P38, RP11-321N4.5, RP11-429A20.2, AURKC, RALGAPA1, SLC9B1, FBXW4, RP11-681N23.1, RPL5P5, MAMSTR,
RPL21P38, TMIGD2, AC005094.2, RP11-1267H10.4, RP11-1319K7.1, RP11-195E2.2, DRG2, GTF3C2, AK4P1, CPAMD8, RPSAP6, RP4-583P15.14, KCTD14, RPL36AP29, CTAGE8, RP11-416L21.1, AP000580.1, FAM124B, RPL21P5, MORN4, CHRNA6, ZNF17, ALG3, MS4A10, CCKBR,
ART4, PPARG, NUP54, PURG, CBLN1, RPL10L, NFRKB, C6orf141, CD33, OVOL2, LTO1, FAM161A, TUT4, RIDA, RP11-29H23.7, CFL1P5, WASF4P, C16orf82, GHR, AMHR2, CPT1C, SLC25A42, CH17-472G23.4, RPL30P14, FXYD6-FXYD2,
RP11-159F24.2, RPS4XP15, SPHK2, HAS3, FAM13A, ZNF292, NPAS2, RPL12P26, ARHGAP20, ZNF669, ANO9, FTLP5, RP11-175B9.3, ARR3, C12orf56, ZNF14, BRCA1, TMEM254, NPM1P27, KATNAL2, KRT40, ZACN, RP11-677N16.1, MGAT5B, HLA-L,
RP11-730A19.5, CTD-2331H12.8, PILRA, PIGL, TBXAS1, RPL30P2, BICRAL, KAT6B, PRKRA, CTD-2270N23.1, TAB2, RPL12P2, MFAP2, FAM184B, MRPL39, RP11-445P17.5, CYSLTR2, RNF2, RBM39, OBSCN, RAD9B, RPLP1P13, PBX4, RP11-108B14.4, AP000347.2,
NLGN1, SPDYE1, BTN2A2, DIPK1C, ZNF491, SNAPIN, EFNB1, CSNK1G2, R3HDML, CLHC1, AC009977.1, RP11-118F2.2, RP11-278L15.6, SP9, FBP2, GUSBP5, RP1-145M24.1, SGF29, PHAX, PACSIN1, CC2D2B, TAAR3P, IMPA1, DMRTA2, DMGDH,
PTCHD3P2, CDADC1, FRA10AC1, FXN, ZNF77, SIGLEC8, CTB-47B8.5, DDX43P2, RP11-512G4.1, FAAH, NADK2, UQCRFS1P2, TOP3BP1, AMMECR1L, COLQ, CEACAM22P, PSG11, RNF38, PCMTD1P7, AGO4, AGAP14P, YTHDC1, RPS7P6, CTA-963H5.5, CTB-50L17.14,
RPSAP66, CATSPER2, KCNJ13, ADRA2B, MYH16, OXER1, RNPC3, PAXBP1, ZNF514, CEP85L, GPR141, SCX, RP11-131J4.12, OR52A1, EIF5A2P1, FOXB1, HDAC9, RP11-685B14.1, RP3-454G6.2, RP11-466F5.6, AC017081.2, RPL21P40, GJA1, LRRC75A, RP11-182J1.14,
MTHFS, ZNF716, AL356053.1, RP11-597G23.1, MAGI2, RBM14, CFAP99, RP11-296E7.1, CLK1, USP9YP3, KRT8P41, SPDYE12, STX19, ZNF883, GSTA1, ACBD3, AC096664.1, AUH, RRN3P1, ZSCAN10, CA6, HACE1, GOLGA8UP, AKR1D1, RP11-252I14.1,
LRRC37A2, CSNK1A1P1, CH507-42P11.1, NBPF19, KLRA1P, KCTD18, PABPC1P11, ZNF383, LNP1, RP11-730B22.1, PDCL, SLC25A38, RP11-7D5.2, ARL14, ALG11, REDIC1, NPIPP1, TSNAX, STEEP1, LIME1, H2BC7, CTB-102L5.4, LCORL, RP11-571F15.3, VWA5A,
ECI2, RP5-1063M23.3, ITSN1, CMTM3, MYG1, CACNG3, METTL15P3, H2BC21, TRIT1, CH507-152C13.4, RP11-613M5.2, RIBC1, HIF1AN, BTF3L4, GAPDHP66, UHRF2, ABCD4, RP11-498M14.1, RP11-471B18.1, PLG, LDHAL6A, DLGAP1, EXOSC7, KRT18P61, SUGT1P2
